GO term: rRNA (cytosine-N4-)-methyltransferase activity
Species: Drosophila melanogaster
Database: Gene Ontology annotations
Description: Catalysis of the reaction: a cytidine in rRNA + S-adenosyl-L-methionine = an N(4)-methylcytidine in rRNA + H+ + S-adenosyl-L-homocysteine.
Identifier: GO:0071424
Parent terms: is a N-methyltransferase activity; is a rRNA (cytosine) methyltransferase activity
Aspect: molecular function
Evidence codes: IBA biological aspect of ancestor; ISS sequence or structural similarity

Genes annotated directly (1):
- CG14683 (uncharacterized protein): enables, ISS; IBA
